Organism: Homo sapiens
Source: Enrichr library Rare Diseases GeneRIF ARCHS4 Predictions
Set type: genes associated with a disease
Resource: https://www.ncbi.nlm.nih.gov/gene/about-generif

Genes (200):
NFKBIE, LY96, TCIRG1, ICAM1, CTSZ, SQOR, SIGLEC1, TMEM51, IL1B, MMP19, PLEKHO1, LILRB5, OSCAR, ITGAX, CHST11, NLRC4, CLEC5A, CTSS, FCGR1A, TLR8, TPP1, MS4A4A, SLC49A3, ITGAM, LILRB2,
NFKB2, THEMIS2, PLEKHM2, FGR, KCNK13, METRNL, SLC15A3, TYROBP, C1QC, LGMN, CCR1, PLEKHO2, SLAMF8, TRPM2, SEMA6B, LRRC25, HEXB, PILRA, GBP2, LGALS9, ADORA2A, C5AR1, CSF1R, GRINA, CCR5,
CXCL16, NPC2, CTSD, PIK3R5, AOAH, IRF5, SLC43A2, CXCL3, FCGRT, SIGLEC9, CTSB, AMPD3, LILRB3, NCF4, SPI1, EHD1, MARCO, TNFAIP2, SOD2, PIK3AP1, FTL, LACTB, STX11, ACP2, IFI30,
MSC, C1QA, RNASE1, MGAT1, TLR2, LILRB4, SRC, CYP27A1, CLEC4E, GM2A, NCF2, ASAH1, MMP9, MAN2B1, GRN, ADA2, IFNGR2, RHOG, IL17RA, RELB, LILRB1, AQP9, CD4, ABCD1, CYBB,
TYMP, LILRA6, SLC11A1, LAPTM5, MS4A7, TOM1, EMILIN2, RNF19B, CD84, NCKAP1L, CAPG, PSAP, ACSL1, SLCO2B1, NPL, ADGRE2, CD68, CYTH4, RAB20, MAFB, LAMP1, UNC93B1, ADAP2, MPEG1, NINJ1,
AP5B1, NR1H3, ATP6V1B2, RAB7B, TNFRSF1B, FOLR2, PLAUR, ACP5, PTAFR, APOBR, VASP, CCL2, PLD3, IL1RN, TNIP1, SLC7A7, SPHK1, NOD2, LYN, GAA, FPR3, SIRPA, SLC2A6, HMOX1, IL10RA,
PPM1M, STAB1, TNFSF13, FERMT3, GPR84, CCRL2, TREM2, MOB3C, CEBPB, CTSL, LHFPL2, OGFR, RASSF4, CYBA, TBXAS1, PRKCD, ARHGAP31, ARAP1, CREG1, SBNO2, TMEM127, VAV1, PFKFB3, IER3, EFHD2,
CD163, LACC1, LITAF, CMKLR1, ZC3H12A, AIF1, PLA2G7, MYO9B, SLC37A2, HCK, IGSF6, ARRB2, FTH1, FCER1G, CD86, FUCA1, TNFRSF14, C3AR1, ARL8A, FLVCR2, HK3, FCGR2B, BCL3, CD14, VSIG4

Set: Hepatic encephalopathy
